microRNA set: NONHSAG035573
Species: Homo sapiens
Database: miEAA, NPInter mature

microRNAs (2):
- hsa-miR-1251-5p
- hsa-miR-136-3p
